HOMEZ (homeobox and leucine zipper encoding) (part 1 of 4)
Homo sapiens, GTRD 20.06

Method: at least one ChIP-seq meta-cluster of the factor in the promoter, -1000 to +100 bp from the transcription start site

Bound genes (10093):
A1BG, A1CF, A2M, A2M-AS1, AAAS, AADAC, AADACP1, AADAT, AAGAB, AAK1, AAMDC, AANAT, AAR2, AARS1, AARS2, AASDH, AASDHPPT, AASS, AATBC, AATF, ABAT, ABCA10, ABCA11P, ABCA15P, ABCA17P,
ABCA3, ABCA4, ABCA5, ABCA8, ABCA9-AS1, ABCB1, ABCB6, ABCB7, ABCB9, ABCC10, ABCC11, ABCC12, ABCC2, ABCC3, ABCC4, ABCC5, ABCC6, ABCC6P2, ABCD2, ABCD3, ABCD4, ABCE1, ABCF3, ABHD10, ABHD11,
ABHD12, ABHD14B, ABHD16A, ABHD17B, ABHD18, ABHD2, ABHD3, ABHD4, ABI1, ABI2, ABL2, ABLIM1, ABLIM2, ABLIM3, ABR, ABRAXAS1, ABRAXAS2, ABT1, AC002064.2, AC002128.2, AC002310.2, AC002310.4, AC002456.1, AC002470.1, AC002511.1,
AC003988.1, AC004069.1, AC004233.1, AC004233.2, AC004233.3, AC004471.1, AC004771.3, AC004771.4, AC004803.1, AC004817.3, AC004825.2, AC004832.4, AC004839.2, AC004895.1, AC004908.2, AC005013.1, AC005154.4, AC005224.1, AC005280.1, AC005332.1, AC005332.4, AC005342.1, AC005537.1, AC005540.1, AC005562.1,
AC005609.4, AC005609.5, AC005618.1, AC005632.3, AC005696.1, AC005786.2, AC005920.4, AC005972.1, AC005972.3, AC006064.1, AC006449.2, AC006504.7, AC007114.2, AC007570.1, AC007601.2, AC007637.1, AC007638.1, AC007655.1, AC007663.3, AC007731.3, AC007950.2, AC008121.2, AC008434.1, AC008440.3, AC008443.4,
AC008543.5, AC008572.1, AC008592.2, AC008667.3, AC008667.4, AC008686.1, AC008750.5, AC008764.6, AC008897.2, AC009087.1, AC009093.4, AC009126.1, AC009133.4, AC009269.5, AC009720.1, AC009779.5, AC009812.1, AC009961.1, AC010198.1, AC010319.5, AC010327.5, AC010333.3, AC010336.1, AC010336.3, AC010487.3,
AC010504.1, AC010654.1, AC010761.5, AC010761.6, AC010834.1, AC010883.1, AC010976.1, AC010997.3, AC010997.5, AC011445.2, AC011466.1, AC011466.3, AC011498.1, AC011815.1, AC012306.2, AC012358.3, AC012366.1, AC012368.2, AC012506.2, AC012511.1, AC012615.1, AC012615.4, AC012676.3, AC013394.1, AC013546.1,
AC013549.3, AC013565.3, AC013726.1, AC013762.1, AC015660.2, AC015795.1, AC015802.4, AC015802.5, AC015871.4, AC015912.1, AC015967.1, AC016405.2, AC016526.4, AC016738.1, AC016773.1, AC017083.1, AC018761.2, AC019080.5, AC019197.1, AC020659.2, AC020908.3, AC020910.5, AC020931.1, AC020978.4, AC020978.5,
AC021016.3, AC021549.1, AC021594.2, AC022144.1, AC022146.2, AC022336.2, AC022400.4, AC022498.1, AC022509.4, AC022511.1, AC023043.4, AC023906.3, AC024267.6, AC024581.1, AC025048.1, AC025165.4, AC025283.2, AC025370.1, AC026191.1, AC026202.2, AC026202.3, AC026401.2, AC026458.2, AC026471.1, AC026471.4,
AC026803.2, AC027117.1, AC027288.1, AC027601.3, AC027644.3, AC027801.1, AC034102.3, AC040914.1, AC051619.8, AC063962.1, AC064807.3, AC067930.1, AC068205.2, AC068389.2, AC068675.1, AC068831.6, AC073263.2, AC073283.2, AC073314.1, AC073389.1, AC073655.1, AC073842.2, AC073896.4, AC074050.2, AC074327.1,
AC078850.2, AC078852.2, AC078962.3, AC079305.1, AC079336.1, AC080013.5, AC083843.2, AC083880.1, AC083900.1, AC084018.1, AC084018.2, AC084082.1, AC084125.1, AC084357.2, AC084871.1, AC087239.1, AC087521.3, AC087623.2, AC090229.1, AC090527.3, AC090607.5, AC090826.2, AC091045.1, AC091062.1, AC091212.1,
AC091965.1, AC091979.2, AC092117.1, AC092143.2, AC092279.1, AC092295.1, AC092431.1, AC092468.1, AC092720.1, AC092941.2, AC092944.1, AC093152.1, AC093484.2, AC093503.1, AC093512.1, AC093732.1, AC093904.1, AC096649.1, AC096745.2, AC096920.1, AC097639.1, AC098614.1, AC098850.2, AC098934.4, AC099508.1,
AC099541.1, AC099811.5, AC100778.1, AC100791.1, AC100835.1, AC103591.3, AC103724.3, AC103952.1, AC104123.1, AC104506.1, AC104695.4, AC106028.2, AC106874.1, AC107884.2, AC108134.2, AC108488.1, AC108752.1, AC109322.1, AC109597.2, AC111149.2, AC112220.2, AC113146.1, AC114271.1, AC114401.1, AC114956.1,
AC116025.2, AC117386.2, AC117394.2, AC118553.1, AC118754.2, AC120024.1, AC121761.2, AC123595.2, AC124067.4, AC124276.1, AC125494.1, AC125613.1, AC126763.1, AC126773.6, AC131235.3, AC132217.1, AC132872.1, AC133550.3, AC133552.5, AC133919.1, AC133919.2, AC134349.1, AC134772.1, AC135050.5, AC135178.4,
AC136618.1, AC137590.2, AC137630.3, AC138393.3, AC139530.1, AC145124.1, AC145285.2, AC145285.3, AC211476.2, AC233992.3, AC242426.2, AC242426.3, AC243547.2, AC243585.2, AC244453.2, AC245014.1, AC245014.3, AC245052.1, AC246785.3, AC254629.1, AC254633.1, ACAA1, ACAA2, ACACA, ACAD8,
ACAD9, ACADM, ACADS, ACADSB, ACAP2, ACAP3, ACAT1, ACAT2, ACBD3, ACBD4, ACBD7, ACE2, ACE2-DT, ACER2, ACIN1, ACKR2, ACLY, ACO1, ACOT1, ACOT13, ACOT6, ACOT7, ACOT8, ACOT9, ACOX1,
ACOX2, ACOX3, ACP1, ACP3, ACSF2, ACSF3, ACSL3, ACSL5, ACSL6, ACSL6-AS1, ACSM1, ACSM2A, ACSM2B, ACSM3, ACSM5, ACSS2, ACSS3, ACTB, ACTG1, ACTG1P25, ACTL6A, ACTL6B, ACTMAP, ACTN1, ACTN2,
ACTN4, ACTR10, ACTR3C, ACTR6, ACTR8, ACVR1, ACVR1B, ACVR2B-AS1, ACY1, ACYP1, ACYP2, AD000671.3, ADAM10, ADAM11, ADAM17, ADAM22, ADAM28, ADAM9, ADAMTS17, ADAMTS6, ADAMTSL5, ADAP2, ADAR, ADAT1, ADAT2,
ADAT3, ADCK1, ADCK5, ADCY10, ADCY7, ADD1, ADD3, ADGRA3, ADGRB3, ADGRF3, ADGRG3, ADGRG6, ADGRG7, ADGRL1-AS1, ADH4, ADH5, ADH6, ADHFE1, ADIPOR2, ADISSP, ADK, ADM, ADNP, ADO, ADORA3,
ADPGK, ADPRHL1, ADPRM, ADPRS, ADRA1D, ADRM1, ADSL, ADSS1, ADSS2, AEBP2, AF111167.1, AF129075.2, AF129408.1, AFAP1, AFDN, AFF1, AFF4, AFF4-DT, AFG1L, AFG2B, AFM, AFMID, AFP, AFTPH, AGA,
AGAP1, AGAP1-IT1, AGAP2-AS1, AGAP3, AGBL3, AGBL5, AGBL5-AS1, AGFG1, AGGF1, AGK, AGK-DT, AGL, AGO1, AGO2, AGO3, AGPAT1, AGPS, AGPS-DT, AGT, AGTPBP1, AGTR1, AGXT, AHCTF1, AHCYL1, AHCYL2,
AHDC1, AHNAK, AHR, AHRR, AHSA1, AHSG, AIDA, AIF1, AIFM2, AIG1, AIMP2, AIP, AIRIM, AJ009632.2, AJAP1, AJUBA, AK1, AK2, AK3, AK9, AKAIN1, AKAP1, AKAP1-DT, AKAP10, AKAP11,
AKAP12, AKAP13, AKAP17A, AKAP19, AKAP2, AKAP3, AKAP7, AKAP8L, AKAP9, AKIP1, AKIRIN1, AKR1A1, AKR1B1, AKR1B10, AKR1C1, AKR1C3, AKR1C4, AKR1D1, AKT1, AKT1S1, AKTIP, AL008718.2, AL020996.1, AL022157.1, AL023806.1,
AL023881.1, AL031274.1, AL031275.1, AL031665.2, AL031848.1, AL033504.1, AL033528.2, AL034428.1, AL034548.1, AL035427.1, AL049597.2, AL049775.3, AL049780.2, AL049796.1, AL050320.1, AL109945.1, AL117332.1, AL117378.2, AL118558.3, AL132711.1, AL132857.1, AL133215.1, AL133396.2, AL133551.1, AL136115.1,
AL137009.1, AL137026.1, AL137856.1, AL138760.1, AL138762.1, AL138831.1, AL138831.2, AL139099.4, AL139120.1, AL139230.1, AL139246.5, AL139384.2, AL139412.1, AL139807.1, AL157400.3, AL157400.5, AL158152.2, AL158835.2, AL160313.1, AL161937.1, AL161938.1, AL162311.3, AL162595.2, AL163953.1, AL353622.2,
AL353708.1, AL353708.3, AL353747.2, AL353771.1, AL353801.3, AL354861.3, AL354892.1, AL354892.2, AL355001.2, AL355075.4, AL355297.2, AL355303.1, AL355472.2, AL355482.1, AL355803.1, AL355870.1, AL356309.1, AL356310.1, AL356441.1, AL356488.2, AL356652.1, AL357033.3, AL357314.1, AL358613.2, AL358933.1,
AL359182.1, AL359317.1, AL359710.1, AL359711.2, AL359878.1, AL359880.1, AL360012.1, AL365295.1, AL365356.4, AL365436.2, AL391422.2, AL392046.1, AL392172.1, AL442128.2, AL449266.1, AL450468.2, AL451085.1, AL451137.2, AL499627.1, AL512625.2, AL512791.1, AL513165.1, AL513211.1, AL589990.1, AL590787.1,
AL592071.1, AL592402.1, AL592494.2, AL596094.1, AL627171.1, AL645608.1, AL645941.3, AL663074.1, AL731684.1, AL807740.1, AL807757.2, AL928921.1, ALAD, ALAS1, ALB, ALCAM, ALDH16A1, ALDH1A1, ALDH1A2, ALDH1B1, ALDH1L1, ALDH1L1-AS2, ALDH2, ALDH3A2, ALDH3B1,
ALDH4A1, ALDH5A1, ALDH6A1, ALDH7A1, ALDOA, ALDOC, ALG1, ALG10, ALG10B, ALG11, ALG13, ALG1L9P, ALG3, ALG5, ALG6, ALG8, ALKBH1, ALKBH2, ALKBH3, ALKBH3-AS1, ALKBH4, ALKBH5, ALKBH6, ALKBH8, ALMS1,
ALOX12B, ALOX12P2, ALOXE3, ALPK1, ALPL, ALS2, ALYREF, AMBRA1, AMD1, AMDHD1, AMER1, AMER3, AMIGO2, AMMECR1L, AMN, AMN1, AMN1-AS1, AMOTL2, AMPD2, AMPD3, AMT, AMZ2, AMZ2P1, ANAPC10, ANAPC11,
ANAPC15, ANAPC16, ANAPC2, ANAPC4, ANAPC5, ANAPC7, ANG, ANGEL1, ANGEL2, ANGPTL1, ANGPTL3, ANGPTL8, ANKAR, ANKDD1B, ANKEF1, ANKFY1, ANKHD1, ANKHD1-DT, ANKHD1-EIF4EBP3, ANKIB1, ANKMY2, ANKRA2, ANKRD1, ANKRD10, ANKRD11,
ANKRD11-AS2, ANKRD12, ANKRD13A, ANKRD13C, ANKRD13C-DT, ANKRD16, ANKRD17, ANKRD17-DT, ANKRD2, ANKRD20A3P, ANKRD20A5P, ANKRD23, ANKRD28, ANKRD29, ANKRD31, ANKRD34A, ANKRD34C-AS1, ANKRD36, ANKRD37, ANKRD39, ANKRD40, ANKRD46, ANKRD49, ANKRD50, ANKRD53,
ANKRD54, ANKRD55, ANKRD55-AS1, ANKRD62, ANKRD9, ANKS3, ANKS4B, ANKS6, ANKZF1, ANLN, ANO10, ANO3, ANO8, ANP32A, ANTKMT, ANTXR2, ANXA10, ANXA2, ANXA2R, ANXA4, ANXA9, AOC4P, AOPEP, AOX1, AP000350.5,
AP000424.2, AP000769.2, AP000781.1, AP000892.1, AP001062.2, AP001107.5, AP001160.3, AP001178.1, AP001267.1, AP001267.2, AP001363.2, AP001412.1, AP001432.1, AP001437.1, AP001469.3, AP001496.2, AP001619.1, AP001880.2, AP001972.4, AP002761.2, AP002761.4, AP002815.1, AP003031.1, AP003068.1, AP003119.3,
AP003128.1, AP003306.1, AP004609.3, AP005120.1, AP005137.2, AP005329.3, AP1AR, AP1G1, AP1G2, AP1M2, AP1S1, AP2A1, AP2A2, AP2S1, AP3B1, AP3B2, AP3M2, AP3S1, AP3S2, AP4B1, AP4M1, AP4S1, AP5M1, AP5Z1, APBA1,
APBA3, APBB2, APBB3, APEX1, APH1A, API5, APLF, APMAP, APOA1, APOA2, APOB, APOBEC3B, APOBEC3C, APOBEC3D, APOBEC3F, APOBEC3G, APOC2, APOC3, APOF, APOH, APOL1, APOL2, APOL3, APOLD1, APOO,
APOOL, APPBP2, APPL1, APTR, APTX, AQR, ARAP1, ARB2A, AREL1, ARF1, ARF4, ARFGAP1, ARFGAP3, ARFGEF2, ARFIP1, ARFIP2, ARFRP1, ARG1, ARG2, ARHGAP1, ARHGAP11A, ARHGAP11B-DT, ARHGAP17, ARHGAP18, ARHGAP21,
ARHGAP22, ARHGAP24, ARHGAP25, ARHGAP26, ARHGAP27, ARHGAP29, ARHGAP31-AS1, ARHGAP33, ARHGAP4, ARHGAP40, ARHGDIB, ARHGEF1, ARHGEF12, ARHGEF16, ARHGEF17, ARHGEF17-AS1, ARHGEF18, ARHGEF2, ARHGEF28, ARHGEF3, ARHGEF37, ARHGEF39, ARID1A, ARID1B, ARID2,
ARID4A, ARID4B, ARID5A, ARID5B, ARIH1, ARK2N, ARL13B, ARL14EP, ARL15, ARL16, ARL17A, ARL17B, ARL2, ARL2-SNX15, ARL4A, ARL5A, ARL5B, ARL6IP1, ARL6IP5, ARL8B, ARLN, ARMC1, ARMC10, ARMC2, ARMC5,
ARMC7, ARMC9, ARMCX3, ARMCX5, ARMCX5-GPRASP2, ARMH1, ARMH3, ARMH4, ARNT, ARPC5, ARPC5L, ARPIN, ARPIN-AP3S2, ARPP19, ARRB1, ARRB2, ARRDC1, ARRDC2, ARRDC3, ARRDC3-AS1, ARRDC4, ARSA, ARSB, ARSF, ARSG,
ARSK, ARSL, ART5, ARV1, ASAH1, ASAH2B, ASAP1, ASB1, ASB16, ASB6, ASCC1, ASCC2, ASCC3, ASF1A, ASF1B, ASGR1, ASGR2, ASH1L, ASH2L, ASIC1, ASL, ASNS, ASNSD1, ASPH, ASPHD1,
ASPM, ASPSCR1, ASRGL1, ASXL1, ASXL2, ATAD2, ATAD2B, ATAD3B, ATAD5, ATE1, ATF2, ATF4, ATF6, ATF6-DT, ATF7, ATF7-NPFF, ATF7IP, ATF7IP2, ATG10, ATG101, ATG12, ATG13, ATG14, ATG16L1, ATG4A,
ATG4B, ATG5, ATG9A, ATIC, ATL1, ATL2, ATM, ATMIN, ATN1, ATOSA, ATOSB, ATP10D, ATP11A, ATP11B, ATP13A4, ATP1A1, ATP1A1-AS1, ATP1B1, ATP1B3, ATP23, ATP2A2, ATP2B1, ATP2B1-AS1, ATP2B4, ATP2C1,
ATP5F1A, ATP5F1C, ATP5F1E, ATP5IF1, ATP5MC1, ATP5MC2, ATP5MC3, ATP5ME, ATP5MF, ATP5MF-PTCD1, ATP5MG, ATP5MJ, ATP5MK, ATP5PB, ATP6V0A1, ATP6V0CP3, ATP6V0E1, ATP6V1B2, ATP6V1C1, ATP6V1D, ATP6V1FP1, ATP6V1G1, ATP6V1G2, ATP6V1G2-DDX39B, ATP6V1H,
ATP7A, ATP7B, ATP8B1-AS1, ATP8B3, ATP9B, ATPAF1, ATPAF2, ATR, ATRN, ATXN1L, ATXN2, ATXN2L, ATXN3, ATXN7, ATXN7L1, ATXN7L2, AUH, AUNIP, AUP1, AURKA, AURKAIP1, AUTS2, AVIL, AVL9, AVPI1,
AXDND1, AXIN2, AZGP1, AZI2, AZIN2, B3GALNT2, B3GALT9, B3GAT3, B3GLCT, B3GNT2, B3GNT8, B3GNT9, B4GALNT3, B4GALT4, B4GALT5, B4GALT7, B9D2, BABAM2, BACE1, BACH2, BAG1, BAG2, BAG4, BAIAP2, BAIAP2L1,
BAMBI, BANP, BAP1, BARD1, BARHL1, BATF2, BAZ1A-AS1, BAZ1B, BAZ2A, BAZ2B, BBC3, BBOX1, BBS1, BBS7, BBS7-DT, BBX, BCAM, BCAN-AS2, BCAP29, BCAR1, BCAR3, BCAS1, BCAS3, BCAS4, BCAT1,
BCAT2, BCKDHB, BCKDK, BCL2L11, BCL2L13, BCL2L2, BCL2L2-PABPN1, BCL3, BCL6, BCL6B, BCL7C, BCL9, BCL9L, BCLAF1, BCO2, BCORL1, BCR, BCRP2, BCRP3, BCRP8, BCS1L, BCYRN1, BDH1, BDH2, BDNF-AS,
BEND3, BEND6, BEST3, BFAR, BFSP1, BHLHA15, BHLHE40, BHLHE40-AS1, BHMT2, BICD1, BICDL1, BIN1, BIRC2, BIRC5, BIRC6, BISPR, BIVM, BKGD, BLM, BLOC1S1, BLOC1S3, BLOC1S4, BLOC1S5, BLOC1S5-TXNDC5, BLOC1S6,
BLTP1, BLTP3A, BLVRA, BLZF1, BMAL1, BMERB1, BMF, BMI1, BMP1, BMP2K, BMP2K-DT, BMP4, BMP6, BMS1, BMS1P4, BMS1P4-AGAP5, BNIP1, BNIP2, BOD1L1, BOLA1, BOLA3, BOLA3-DT, BORA, BORCS5, BORCS8,
BPGM, BPHL, BPIFB1, BPIFB2, BPNT1, BPNT2, BPTF, BRAF, BRCA1, BRCA2, BRD10, BRD2, BRD8, BRF2, BRI3, BRI3BP, BRINP2, BRIP1, BRIX1, BRME1, BRMS1, BRMS1L, BROX, BRPF1, BRPF3,
BRSK1, BRSK2, BRWD1, BRWD3, BSDC1, BST2, BTBD10, BTBD18, BTBD3, BTBD7, BTF3L4, BTG1, BTG2, BTG2-DT, BTG3, BTK, BTNL12P, BTRC, BUB1, BUB1B, BUD13, BUD13-DT, BUD23, BUD31, BX323046.1,
BZW1, BZW1-AS1, BZW2, C10orf88, C10orf95-AS1, C11orf24, C11orf52, C11orf58, C11orf68, C11orf71, C11orf98, C12orf43, C12orf60, C12orf76, C14orf119, C14orf93, C15orf40, C15orf61, C17orf100, C17orf114, C17orf67, C17orf75, C18orf54, C19orf12, C19orf25,
C19orf38, C19orf47, C19orf48P, C19orf53, C1D, C1GALT1, C1GALT1C1L, C1orf105, C1orf122, C1orf174, C1orf220, C1orf50, C1orf52, C1orf56, C1orf74, C1QBP, C1QTNF1, C1QTNF6, C1RL, C1RL-AS1, C1S, C2, C20orf96, C21orf91, C22orf46P,
C2CD4A, C2CD5, C2orf68, C2orf69, C2orf76, C2orf92, C3, C3orf36, C3orf38, C3orf52, C4BPA, C4BPB, C4orf33, C4orf36, C4orf46, C5, C5AR1, C5orf15, C5orf22, C5orf34, C5orf47, C5orf63, C6orf120, C6orf52, C6orf62,
C6orf89, C7orf25, C7orf57, C8A, C8B, C8orf44, C8orf76, C9, C9orf72, C9orf78, C9orf85, CA11, CA13, CA5A, CA8, CAB39, CAB39L, CABIN1, CABLES1, CABLES2, CABP1-DT, CACNA1A, CACNA1D, CACNA1G, CACNA2D4,
CACNB1, CACNG2, CACUL1, CACYBP, CADPS, CAGE1, CALB2, CALCB, CALCOCO1, CALD1, CALM1, CALM2, CALM3, CALR, CALU, CAMK2D, CAMKK1, CAMKMT, CAMLG, CAMTA2, CANX, CAP2, CAPN12, CAPNS1, CAPRIN1,
CAPRIN2, CAPS2, CAPZA1, CAPZA2, CARD10, CARD16, CARD19, CARD8, CARHSP1, CARM1, CARMIL1, CARMIL2, CARNMT1, CARS2, CASC11, CASC18, CASC3, CASC9, CASD1, CASK, CASKIN2, CASP10, CASP3, CASP4, CASP7,
CASP8, CAST, CASTOR1, CASTOR3P, CASZ1, CAT, CATIP, CATSPER1, CATSPER2P1, CATSPERB, CATSPERD, CATSPERG, CBFA2T2, CBL, CBLN2, CBLN3, CBR1, CBX1, CBX3, CBX8, CC2D1A, CC2D1B, CCAR1, CCAR2, CCDC102B,
CCDC107, CCDC117, CCDC12, CCDC121, CCDC125, CCDC127, CCDC13-AS1, CCDC134, CCDC137, CCDC138, CCDC14, CCDC144CP, CCDC144NL, CCDC146, CCDC15, CCDC150, CCDC159, CCDC163, CCDC171, CCDC174, CCDC175, CCDC18, CCDC183, CCDC186, CCDC192,
CCDC196, CCDC22, CCDC24, CCDC25, CCDC30, CCDC32, CCDC34, CCDC38, CCDC43, CCDC57, CCDC59, CCDC68, CCDC7, CCDC71, CCDC82, CCDC83, CCDC85A, CCDC85C, CCDC86, CCDC88A, CCDC88B, CCDC88C, CCDC9, CCDC90B, CCDC92,
CCDC92B, CCDC97, CCDC9B, CCER1, CCHCR1, CCL15, CCL16, CCL20, CCL27, CCM2, CCN1, CCN2, CCNA2, CCNB1, CCNB1IP1, CCNC, CCND1, CCND3, CCNG1, CCNG2, CCNH, CCNI, CCNJ, CCNL1, CCNT1,
CCNT2, CCP110, CCPG1, CCR10, CCS, CCSER2, CCT2, CCT4, CCT6A, CCT6B, CCT6P1, CCT7, CCT7P2, CCT8, CCT8L1P, CCZ1, CCZ1B, CCZ1P1, CD163L1, CD164, CD19, CD22, CD274, CD276, CD2AP,
CD2BP2, CD300LG, CD36, CD40, CD46, CD63, CD63-AS1, CD7, CD70, CD86, CD8A, CDADC1, CDC123, CDC14A, CDC14B, CDC16, CDC20, CDC20-DT, CDC23, CDC25A, CDC25B, CDC25C, CDC26, CDC27, CDC37,
CDC37L1, CDC37L1-DT, CDC40, CDC42, CDC42EP1, CDC42EP2, CDC42EP4, CDC42SE2, CDC50A, CDC5L, CDC73, CDCA2, CDCA4P1, CDCA5, CDCA7, CDCA7L, CDCA8, CDH13-AS2, CDH15, CDH23, CDH24, CDHR3, CDIP1, CDIPT, CDIPTOSP,
CDK1, CDK11A, CDK12, CDK13, CDK14, CDK19, CDK3, CDK4, CDK5RAP1, CDK5RAP2, CDK5RAP3, CDK6, CDK7, CDK9, CDKAL1, CDKL1, CDKL3, CDKL4, CDKL5, CDKN1A, CDKN1B, CDKN2AIP, CDKN2B, CDKN2C, CDKN2D,
CDKN3, CDPF1, CDR2, CDR2-DT, CDR2L, CDRT15P3, CDS1, CDS2, CDT1, CDV3, CEACAM16-AS1, CEBPA, CEBPA-DT, CEBPB, CEBPB-AS1, CEBPD, CEBPG, CEBPZOS, CELF1, CELSR1, CELSR3, CEMP1, CENATAC, CENPA, CENPB,
CENPC, CENPE, CENPF, CENPH, CENPI, CENPK, CENPL, CENPN, CENPO, CENPQ, CENPT, CENPU, CENPW, CENPX, CEP112, CEP120, CEP128, CEP131, CEP135, CEP152, CEP164, CEP170B, CEP192, CEP20, CEP250,
CEP290, CEP295, CEP350, CEP41, CEP43, CEP44, CEP57, CEP57L1, CEP68, CEP70, CEP78, CEP83, CEP83-DT, CEP85, CEP89, CEP95, CEP97, CERCAM, CERS5, CERS6, CERT1, CES1, CES3, CES5A, CETN2,
CETN3, CETN3-AS1, CFAP126, CFAP20, CFAP210, CFAP276, CFAP298, CFAP298-TCP10L, CFAP299, CFAP36, CFAP410, CFAP418-AS1, CFAP44, CFAP52, CFAP53, CFAP54, CFAP58, CFAP58-DT, CFAP65, CFAP65-AS1, CFAP68, CFAP69, CFAP70, CFAP74, CFAP97P1,
CFB, CFDP1, CFI, CFL1, CFLAR, CFLAR-AS1, CGGBP1, CGRRF1, CHAF1A, CHAF1B, CHCHD1, CHCHD10, CHCHD3, CHCHD4, CHCHD7, CHCT1, CHD1, CHD1L, CHD2, CHD4, CHD6, CHD8, CHD9, CHD9NB, CHDH,
CHEK2, CHERP, CHFR, CHGB, CHI3L2, CHIT1, CHLSN, CHML, CHMP2A, CHMP4A, CHMP4B, CHMP4C, CHMP5, CHMP6, CHN2, CHORDC1, CHP1, CHPF, CHRNA4, CHST13, CHST15, CHSY1, CHURC1, CHURC1-FNTB, CIAO1,
CIAO2A, CIAPIN1, CIB2, CIB4, CIBAR1, CIDEC, CILK1, CIMAP3, CIMIP2B, CIMIP5, CIMIP6, CIP2A, CIPC, CIRBP, CIRSR, CISD1, CISD2, CISD3, CISTR, CIT, CITED2, CITED4, CIZ1, CKAP2, CKAP2-DT,
CKAP2L, CKAP4, CKAP5, CKMT2-AS1, CKS2, CLASP1, CLASP2, CLASRP, CLCC1, CLCN3, CLCN6, CLCN7, CLDN1, CLDN10-AS1, CLDN14, CLDN15, CLDN16, CLDN19, CLDN23, CLDN6, CLDN7, CLDND1, CLEC16A, CLGN, CLHC1,
CLIC1, CLIC3, CLIC4, CLINT1, CLIP1, CLK1, CLK2, CLK3, CLK4, CLMN, CLMP, CLN3, CLN5, CLN6, CLN8, CLN8-AS1, CLNS1A, CLPB, CLPP, CLSPN, CLTA, CLTCL1, CLU, CLUH, CLUHP3,
CLUL1, CLYBL, CMC1, CMC2, CMPK1, CMTM3, CMTM8, CMTR2, CNBD2, CNEP1R1, CNIH2, CNIH3, CNIH4, CNKSR3, CNN2, CNN3, CNNM2, CNNM3, CNNM4, CNOT1, CNOT10, CNOT11, CNOT12, CNOT2, CNOT6,
CNOT7, CNOT8, CNOT9, CNP, CNPPD1, CNPY2, CNTD1, CNTLN, CNTRL, CNTROB, COA1, COA3, COASY, COBLL1, COCH, COG1, COG2, COG6, COG8, COIL, COL16A1, COL18A1-AS2, COL27A1, COL4A5, COL4A6,
COL5A2, COL9A2, COLEC11, COMMD1, COMMD10, COMMD2, COMMD4, COMMD5, COMMD6, COMMD7, COMMD8, COMMD9, COMT, COMTD1, COPA, COPB1, COPB2, COPB2-DT, COPS2, COPS4, COPS5, COPS7B, COPS8, COPS8-DT, COPS9,
COQ10A, COQ2, COQ5, COQ8A, COQ8B, COQ9, CORO1C, CORO2A, CORO6, CORO7, COSMOC, COTL1, COX10, COX10-DT, COX11, COX15, COX16, COX17, COX19, COX5B, COX6C, COX7A2, COX7A2L, COX7C, CP,
CPA3, CPB2, CPB2-AS1, CPD, CPE, CPEB3, CPED1, CPLANE1, CPLX2, CPLX3, CPN1, CPN2, CPNE1, CPNE2, CPNE3, CPNE4, CPNE8, CPOX, CPQ, CPS1, CPSF1, CPSF2, CPSF3, CPSF4, CPSF6,
CPT1B, CPT2, CPVL, CRADD, CRAMP1, CRAT, CRBN, CRCP, CREB1, CREB3, CREB3L2, CREB5, CREBL2, CREBRF, CREBZF, CREG1, CRELD1, CREM, CRIM1, CRIM1-DT, CRIP1, CRIPT, CRISPLD2, CRLS1, CROCCP2,
CROCCP3, CROT, CRTC1, CRTC3-AS1, CRY1, CRY2, CRYBB2P1, CRYBG1, CRYGC, CRYL1, CRYM, CRYZ, CRYZL1, CRYZL2P, CRYZL2P-SEC16B, CSAD, CSDE1, CSGALNACT1-AS1, CSK, CSKMT, CSNK1A1, CSNK1D, CSNK1G3, CSNK2A1, CSPP1,
CSRNP1, CSRNP2, CSRP2, CST3, CST9, CSTF1, CSTF3, CSTF3-DT, CSTPP1, CT45A10, CT62, CTBS, CTCF, CTDP1, CTDSP1, CTDSP2, CTDSPL2, CTH, CTNNA1, CTNNA2, CTNNB1, CTNNBL1, CTNND1, CTR9, CTSA,
CTSB, CTSC, CTSD, CTSH, CTSL, CTSV, CTTN, CTU2, CTXN2, CUEDC1, CUEDC2, CUL2, CUL3, CUL4B, CUL7, CUTA, CUTC, CUX1, CWC15, CWC25, CWC27, CWF19L1, CWF19L2, CXADR, CXCL17,
CXCL2, CXCL8, CYB561A3, CYB5A, CYB5B, CYB5D1, CYB5D2, CYB5R4, CYBA, CYCS, CYGB, CYP17A1, CYP17A1-AS1, CYP19A1, CYP1A1, CYP1B1-AS1, CYP20A1, CYP27A1, CYP2E1, CYP2J2, CYP2R1, CYP3A43, CYP46A1, CYP4A11, CYP4F12,
CYP4F2, CYP51A1, CYP51A1-AS1, CYP7A1, CYP8B1, CYREN, CYSRT1, CYTH2, D2HGDH, DAAM1, DAB1, DAB2, DAB2IP, DAG1, DAGLA, DAGLB, DALRD3, DANCR, DAP3, DAPK1, DAPK2, DAPK3, DARS1-AS1, DAZAP1, DBF4,
DBI, DBIL5P, DBT, DCAF1, DCAF13, DCAF15, DCAF16, DCAF17, DCAF5, DCAF6, DCAF8, DCAF8-DT, DCBLD2, DCDC1, DCDC2, DCHS2, DCLRE1B, DCP1A, DCP1B, DCTD, DCTN1, DCTN2, DCTN3, DCTN4, DCTN5,
DCTN6-DT, DCTPP1, DCUN1D2, DCUN1D3, DCUN1D4, DCUN1D5, DCXR, DCXR-DT, DDA1, DDAH2, DDB2, DDC, DDHD1, DDHD2, DDI2, DDIAS, DDIT3, DDIT4, DDIT4-AS1, DDOST, DDX1, DDX10, DDX11L10, DDX11L5, DDX18,
DDX19A, DDX19A-DT, DDX19B, DDX21, DDX23, DDX25, DDX27, DDX28, DDX39B, DDX39B-AS1, DDX3Y, DDX41, DDX46, DDX47, DDX5, DDX50, DDX51, DDX55, DDX56, DDX59, DDX59-AS1, DDX6, DEAF1, DECR2, DEDD2,
DEF6, DEF8, DELE1, DEMA1, DENND10, DENND1B, DENND2B, DENND3, DENND3-AS1, DENND4A, DENND4B, DENND5A, DENR, DEPDC1, DEPDC7, DEPP1, DEPTOR, DERA, DERL1, DERL2, DESI2, DET1, DEXI, DFFA, DGAT1,
DGAT2, DGCR6L, DGCR8, DGKA, DGKD, DGKE, DGKG, DGUOK, DHDDS, DHFR2, DHODH, DHPS, DHRS1, DHRS12, DHRS13, DHRS2, DHRS4-AS1, DHRS4L2, DHRS7, DHRS7B, DHTKD1, DHX16, DHX29, DHX30, DHX32,
DHX33, DHX34, DHX36, DHX37, DHX38, DHX40, DHX57, DHX8, DIABLO, DIAPH1, DIAPH1-AS1, DIAPH3, DICER1, DICER1-AS1, DIDO1, DIMT1, DIO1, DIP2B, DIP2C-AS1, DIS3, DIS3L2, DISC1, DIXDC1, DKK1, DLC1,
DLD, DLG1, DLG1-AS1, DLG2, DLG3, DLGAP1-AS6, DLGAP4, DLGAP4-AS1, DLGAP5, DLL1, DLST, DLX1, DLX2, DLX2-DT, DLX6, DMAC2, DMAP1, DMGDH, DMKN, DMTF1, DMTF1-AS1, DMTN, DMXL2, DNA2, DNAAF10,
DNAAF11, DNAAF3, DNAAF4, DNAAF4-CCPG1, DNAAF6, DNAAF8, DNAH10, DNAH11, DNAH14, DNAI1, DNAJA1, DNAJB1, DNAJB11, DNAJB12, DNAJB14, DNAJB4, DNAJB5, DNAJB5-DT, DNAJB6, DNAJB9, DNAJC1, DNAJC10, DNAJC12, DNAJC14, DNAJC17,
DNAJC18, DNAJC19, DNAJC2, DNAJC21, DNAJC24, DNAJC25, DNAJC25-GNG10, DNAJC27, DNAJC27-AS1, DNAJC30, DNAJC7, DNAJC8, DNAJC9-AS1, DNLZ, DNM1, DNM1L, DNM2, DNMBP, DNMT3A, DNPEP, DNPEP-AS1, DNTTIP1, DNTTIP2, DOC2A, DOCK4,
DOCK5, DOCK6, DOCK7, DOK1, DOK4, DOK6, DOLK, DONSON, DOP1A, DOP1B, DOT1L, DPAGT1, DPCD, DPF1, DPF2, DPF3, DPH3, DPH5, DPH5-DT, DPH7, DPP3, DPP4, DPP7, DPP8, DPP9,
DPY19L1, DPY19L3, DPY19L3-DT, DPY19L4, DQX1, DR1, DRAP1, DRC10, DRC12, DRC2, DRC3, DRC4, DRC7, DRC8, DRC9, DRD3, DRG1, DRG2, DROSHA, DSC2, DSE, DSG1-AS1, DSG2, DSN1, DSP,
DSP-AS1, DST, DSTN, DSTYK, DTD1, DTD2, DTX4, DTYMK, DUS1L, DUSP1, DUSP10, DUSP11, DUSP12, DUSP16, DUSP19, DUSP22, DUSP28, DUSP6, DUSP7, DUSP9, DVL2, DVL3, DYM, DYNC1LI1, DYNC1LI2,
DYNC1LI2-DT, DYNC2H1, DYNC2I1, DYNLL1, DYNLL2, DYNLL2-DT, DYNLRB1, DYNLRB2, DYNLT1, DYNLT2, DYNLT2B, DYNLT3, DYRK1A, DYRK4, DZIP1, DZIP3, E2F1, E2F3, E2F4, E2F6, E2F7, E2F8, EAF2, EAPP, EARS2,
EBF4, EBPL, ECD, ECE2, ECH1, ECHDC1, ECHDC2, ECI1, ECPAS, ECT2, EDA2R, EDC3, EDC4, EDDM13, EDEM1, EDEM3, EDF1, EDRF1, EDRF1-DT, EEA1, EED, EEF1A1, EEF1A1P23, EEF1A1P45, EEF1AKMT1,
EEF1AKMT2, EEF1AKMT3, EEF1B2, EEF1D, EEF1E1, EEF2K, EEF2KMT, EEFSEC, EEIG1, EEIG2, EEPD1, EFCAB10, EFCAB11, EFCAB12, EFCAB13, EFCAB14, EFCAB14-AS1, EFCAB5, EFHB, EFHC1, EFL1, EFNA1, EFNA3, EFNA4, EFNA4-EFNA3,
EGFL7, EGFR-AS1, EGLN2, EGLN3, EGOT, EHBP1, EHBP1-AS1, EHD1, EHD2, EHD4, EHHADH, EI24, EIF1AX, EIF1AY, EIF1B, EIF2A, EIF2AK1, EIF2AK3, EIF2AK3-DT, EIF2AK4, EIF2B1, EIF2B2, EIF2B3, EIF2B4, EIF2B5,
EIF2D, EIF2S1, EIF2S2, EIF2S3, EIF3A, EIF3B, EIF3E, EIF3F, EIF3G, EIF3H, EIF3M, EIF4A1, EIF4A3, EIF4B, EIF4E, EIF4E1B, EIF4E2, EIF4EBP1, EIF4EBP2, EIF4EBP3, EIF4ENIF1, EIF4G2, EIF4G3, EIF4H, EIF5,
EIF5A, EIF5A2, EIF5B, EIF6, EIPR1, ELAC1, ELAC2, ELAPOR1, ELAVL1, ELF1, ELF2, ELK1, ELK4, ELL, ELL2, ELL3, ELMO1, ELMO2, ELMOD2, ELMOD3, ELN, ELOA, ELOA-AS1, ELOA2, ELOB,
ELOVL1, ELOVL2, ELOVL2-AS1, ELOVL5, ELP2, ELP3, ELP6, EMC1, EMC1-AS1, EMC2, EMC3, EMC4, EMC9, EME2, EMID1, EMILIN2, EML1, EML2, EML2-AS1, EML3, EML4, EML6, EMP2, EMSY, EMSY-DT,
EMX1, ENAH, ENC1, ENDOG, ENDOV, ENGASE, ENKD1, ENKUR, ENO1, ENO2, ENO3, ENOPH1, ENOSF1, ENPP1, ENPP3, ENSG00000004866, ENSG00000064489, ENSG00000105793, ENSG00000105889, ENSG00000111671, ENSG00000111850, ENSG00000115239, ENSG00000116957, ENSG00000119812, ENSG00000120709
